Organism: Homo sapiens
Source: Enrichr library Rummagene transcription factors
Set type: gene sets mined from supplementary tables of open-access papers
Resource: https://rummagene.com/

Genes (30):
FOS CEBPG CTNNB1 CD44 FOSL1 ETS1 HSP90AA4P JUN DLD SMAD4 HSPH1 DDIT3 CANX S100A10 HSPD1 SERPINH1 BATF ACADVL LDHA ATF7 BACH1 CEBPA BATF3 JUNB NFYA
ALDOA GAPDH HSP90AA1 TPI1 ATF3

Set: PMC9775567-biomolecules-12-01837.nxml--ATF2 29 ATF2
Study: PMC9775567
